Organism: Homo sapiens
Source: Harmonizome dataset CORUM Protein Complexes
Set type: protein complex
Association: protein-protein complex associations from curated complexes
Measurement: association by literature curation

Genes (23):
ACTB, API5, C1QBP, CKB, DDX39A, EMD, H1-1, HDGF, HNRNPK, HNRNPL, HNRNPU, ILF3, IQGAP1, LEMD3, LMNB1, LSM8, NMI, PDCD4, RBL2, SNRPD1, THRA, YWHAE, YWHAQ

Gene list: Emerin complex 52
Link: http://mips.helmholtz-muenchen.de/genre/proj/corum/complexdetails.html?id=5615
